microRNA: rno-miR-138-1-3p
Species: Rattus norvegicus
Database: miRDB v6.0
Method: targets predicted by MirTarget, scored from 50 to 100; a score above 80 is most likely real

Predicted targets, score 80 to 90 (10):
Agl Slc6a8 Nbl1 Cxcl16 Akna Ncbp1 Fam241a Alas1 Tfap2a Clca5

Predicted targets, score 90 to 100 (2):
- Sos2 (SOS Ras/Rho guanine nucleotide exchange factor 2)
- Rap1gds1 (Rap1 GTPase-GDP dissociation stimulator 1)
